Escherichia phage vB_EcoM_ECOO78: curated Gene Ontology annotations
Source: UniProt-GOA
Evidence codes: IDA direct assay

negative regulation of single-species biofilm formation in or on host organism (biological process, GO:1900229)
- vBEcoMECOO78_42 (Tail protein-depolymerase): involved in, IDA PMID:28824588
